PD230339
Homo sapiens, Probes & Drugs

Targets (9):
- CYP1A2 (cytochrome P450 family 1 subfamily A member 2): biochemical pActivity 6.1
- CYP2C19 (cytochrome P450 family 2 subfamily C member 19): biochemical pActivity 5.85
- HPGD (15-hydroxyprostaglandin dehydrogenase): biochemical pActivity 4.5
- MAPT (microtubule associated protein tau): biochemical pActivity 4.9
- ALDH1A1 (aldehyde dehydrogenase 1 family member A1): biochemical pActivity 4.5
- RORC (RAR related orphan receptor C): biochemical pActivity 4.45
- CYP3A4 (cytochrome P450 family 3 subfamily A member 4): biochemical pActivity 4.8
- CYP2C9 (cytochrome P450 family 2 subfamily C member 9): biochemical pActivity 5.65
- KDM4E (lysine demethylase 4E): biochemical pActivity 4.4
